SKNAS
Homo sapiens, Harmonizome dataset CCLE Cell Line Gene Mutation Profiles

Set type: cell line
Association: gene-cell line associations by mutation of gene in cell line
Measurement: gene mutation by hybrid capture sequencing

Genes (82):
- AAK1 (AP2 associated kinase 1)
- ACOXL (acyl-CoA oxidase like)
- ADAM17 (ADAM metallopeptidase domain 17)
- ADAM28 (ADAM metallopeptidase domain 28)
- ADGRB3 (adhesion G protein-coupled receptor B3)
- ADGRG4 (adhesion G protein-coupled receptor G4)
- AKAP12 (A-kinase anchoring protein 12)
- ALPK1 (alpha kinase 1)
- ALPK2 (alpha kinase 2)
- ASTN1 (astrotactin 1)
- ATR (ATR checkpoint kinase)
- BCL3 (BCL3 transcription coactivator)
- BCR (BCR activator of RhoGEF and GTPase)
- BMP4 (bone morphogenetic protein 4)
- BNIP3 (BCL2 interacting protein 3)
- CAMK1 (calcium/calmodulin dependent protein kinase I)
- CATSPERB (catsper channel auxiliary subunit beta)
- CEP43 (centrosomal protein 43)
- CHD1 (chromodomain helicase DNA binding protein 1)
- CHIC2 (cysteine rich hydrophobic domain 2)
- CLTCL1 (clathrin heavy chain like 1)
- COQ8A (coenzyme Q8A)
- CREB3L2 (cAMP responsive element binding protein 3 like 2)
- DDR2 (discoidin domain receptor tyrosine kinase 2)
- DNAH8 (dynein axonemal heavy chain 8)
- EPHA6 (EPH receptor A6)
- ETV1 (ETS variant transcription factor 1)
- EWSR1 (EWS RNA binding protein 1)
- FBN2 (fibrillin 2)
- FGFR3 (fibroblast growth factor receptor 3)
- FLI1 (Fli-1 proto-oncogene, ETS transcription factor)
- FLT3 (fms related receptor tyrosine kinase 3)
- FN1 (fibronectin 1)
- FZD1 (frizzled class receptor 1)
- GPR183 (G protein-coupled receptor 183)
- GRIA3 (glutamate ionotropic receptor AMPA type subunit 3)
- GUCY2C (guanylate cyclase 2C)
- HIF1A (hypoxia inducible factor 1 subunit alpha)
- HSP90B1 (heat shock protein 90 beta family member 1)
- ILK (integrin linked kinase)
- INSRR (insulin receptor related receptor)
- ITGB1 (integrin subunit beta 1)
- ITGB4 (integrin subunit beta 4)
- ITPR2 (inositol 1,4,5-trisphosphate receptor type 2)
- KLK7 (kallikrein related peptidase 7)
- LRP2 (LDL receptor related protein 2)
- LZTR1 (leucine zipper like post translational regulator 1)
- MAML3 (mastermind like transcriptional coactivator 3)
- MAP3K1 (mitogen-activated protein kinase kinase kinase 1)
- MAP3K14 (mitogen-activated protein kinase kinase kinase 14)
- MAPK14 (mitogen-activated protein kinase 14)
- MAPK4 (mitogen-activated protein kinase 4)
- MAPKAPK3 (MAPK activated protein kinase 3)
- MAPKBP1 (mitogen-activated protein kinase binding protein 1)
- MECOM (MDS1 and EVI1 complex locus)
- MSH3 (mutS homolog 3)
- NCAM1 (neural cell adhesion molecule 1)
- NEK3 (NIMA related kinase 3)
- NLRP3 (NLR family pyrin domain containing 3)
- NR1H2 (nuclear receptor subfamily 1 group H member 2)
- NRAS (NRAS proto-oncogene, GTPase)
- NTRK2 (neurotrophic receptor tyrosine kinase 2)
- OBSCN (obscurin, cytoskeletal calmodulin and titin-interacting RhoGEF)
- PAX3 (paired box 3)
- PDE4DIP (phosphodiesterase 4D interacting protein)
- PIK3C2G (phosphatidylinositol-4-phosphate 3-kinase catalytic subunit type 2 gamma)
- PMS1 (PMS1 homolog 1, mismatch repair system component)
- PRKD1 (protein kinase D1)
- PRKDC (protein kinase, DNA-activated, catalytic subunit)
- RASGRF1 (Ras protein specific guanine nucleotide releasing factor 1)
- RB1 (RB transcriptional corepressor 1)
- RECQL4 (RecQ like helicase 4)
- RPS6KB1 (ribosomal protein S6 kinase B1)
- RPS6KL1 (ribosomal protein S6 kinase like 1)
- STK31 (serine/threonine kinase 31)
- TEC (tec protein tyrosine kinase)
- TNRC6B (trinucleotide repeat containing adaptor 6B)
- TP63 (tumor protein p63)
- TRPS1 (transcriptional repressor GATA binding 1)
- TSC2 (TSC complex subunit 2)
- TTN (titin)
- VEGFC (vascular endothelial growth factor C)
